Set: Ebola virus - Mayinga, Zaire, 1976 VP24 (gene: VP24)
Species: Homo sapiens
Database: Enrichr library Virus-Host PPI P-HIPSTer 2020
Set type: human proteins that interact, or are predicted to interact, with a virus or viral protein
Resource: http://phipster.org/

Genes (15):
FN1 GRB2 KPNA5 SFN SRC STAT1 STAT3 VARS1 VCAM1 YWHAB YWHAE YWHAG YWHAH YWHAQ YWHAZ
